Organism: Homo sapiens
Source: miEAA, miRTarBase mature

microRNAs (48):
hsa-miR-20a-5p, hsa-miR-26b-5p, hsa-miR-6756-3p, hsa-miR-93-5p, hsa-miR-4704-5p, hsa-miR-3185, hsa-miR-183-5p, hsa-miR-106b-5p, hsa-miR-34a-5p, hsa-miR-548bb-3p, hsa-miR-211-5p, hsa-miR-519d-3p, hsa-miR-369-3p, hsa-miR-656-3p, hsa-miR-20b-5p, hsa-miR-548as-3p, hsa-miR-17-5p, hsa-miR-578, hsa-miR-409-3p, hsa-miR-651-3p, hsa-miR-4755-5p, hsa-miR-376a-3p, hsa-miR-4714-3p, hsa-miR-4707-5p, hsa-miR-629-3p,
hsa-miR-3163, hsa-miR-3127-3p, hsa-miR-519e-5p, hsa-miR-5692a, hsa-miR-532-3p, hsa-miR-6734-3p, hsa-miR-33a-3p, hsa-miR-5189-3p, hsa-miR-548d-3p, hsa-miR-548z, hsa-miR-340-5p, hsa-miR-548h-3p, hsa-miR-5587-3p, hsa-miR-5006-3p, hsa-miR-548ac, hsa-miR-9-3p, hsa-miR-623, hsa-miR-204-5p, hsa-miR-6763-3p, hsa-miR-30a-5p, hsa-miR-515-5p, hsa-miR-24-3p, hsa-miR-6758-3p

microRNA set: PPP3R1
